# Microphthalmia syndromic 9

Organism: Homo sapiens
Source: Enrichr library Rare Diseases AutoRIF ARCHS4 Predictions
Set type: genes associated with a disease
Resource: https://amp.pharm.mssm.edu/geneshot/

Genes (200):
CDH3, POLR2A, IVL, COL17A1, MYBBP1A, CCAR2, AP3D1, KRT6A, CSNK1E, CARM1, NECTIN1, SSRP1, GCN1, ADGRF4, CNOT1, UPF1, TAF15, HNRNPUL1, CTNNA1, HYOU1, TGM1, KRT6B, PLXNA1, CIT, HUWE1,
ATP2A2, GTF3C1, DSC2, ARHGAP35, HR, PCNX3, SLC4A2, LARP1, TRAF7, IFFO2, EIF3B, BAG6, SLC7A5, SCAF1, MEGF8, PRR12, POM121, TNPO2, CNOT12, CEP170B, EIF3C, ILF3, HNRNPA3, HDGF, DSP,
JUP, AMOTL1, EEF2, HDLBP, PNLIPRP3, SLC7A1, U2AF2, CERS3, PTPN23, SREBF2, HTT, ABL1, BLTP2, LMNB2, KRT6C, TJP1, ANKRD52, PKP1, PRRC2B, TCF3, DSC3, CLCA2, WNK1, RAD23B, PTPRU,
NCAPD2, SPTBN1, GTF2I, PRRC2A, DHX37, MDN1, KPNB1, WFDC5, SBF1, CHD4, CTNND1, STK24, RCC2, KRT14, SUPT6H, SERPINB5, EXOC6B, FBXL19, GJB3, DAB2IP, CELSR2, CLUH, SMARCD1, UBA1, DYNC1H1,
DSG3, ERF, PERP, KIFC1, SRCAP, KDM5C, LONP1, SERBP1, ATN1, STRN4, SMG5, HNRNPU, SENP3, TMEM63B, CDK2, ATXN2L, DAG1, SFN, SNRNP200, SEC16A, SPINDOC, RAI1, DDB1, TBC1D16, LYPD3,
ACACA, GANAB, URB1, VARS1, MINK1, INTS1, MPRIP, DIDO1, GATAD2A, KRT16, HCFC1, TP63, SRRM2, PLCG1, SCRIB, ACIN1, FERMT1, NSD1, PHRF1, AHCY, FSCN1, TTLL12, KHSRP, NACC1, MTOR,
HERC2, TAOK2, USP5, RANGAP1, NUP205, MLEC, FAM168B, MICALL1, EIF4G1, EP400, STRN, TRIM29, NONO, PARP1, INCENP, MDC1, APP, SDC1, EIF3A, SMPD4, FAT2, KDM3B, PTBP1, GRHL3, TCF20,
NFE2L1, SND1, SERPINB13, ABCA12, ZC3H7B, GJB5, HNRNPL, NOP9, PRPF19, PRPF8, PCDH1, CHERP, NCOR2, IGSF3, PRKDC, CIC, TRRAP, PES1, ALOX12B, UBR4, PKP3, CDC42BPB, DHX9, TRIM28, IPO7
